Organism: Homo sapiens
Source: Harmonizome dataset GO Biological Process Annotations 2023
Set type: biological process
Association: gene-biological process associations from curated gene annotations
Measurement: association by literature curation

Genes (26):
ATP13A2, CRIP1, D2HGDH, GLRA1, GLRA2, HAAO, HVCN1, KHK, MT1A, MT1B, MT1E, MT1F, MT1G, MT1H, MT1L, MT1M, MT1X, MT2A, P2RX4, PAM, SLC30A2, SLC30A3, SLC30A4, SLC30A8, ZACN,
ZNF658

Gene set: response to zinc ion
Any process that results in a change in state or activity of a cell or an organism (in terms of movement, secretion, enzyme production, gene expression, etc.) as a result of a zinc ion stimulus. (Gene Ontology, GO_0010043)
Link: http://amigo.geneontology.org/amigo/term/GO_0010043
